ZNF654 (zinc finger protein 654)
Homo sapiens, ChEA3 tissue library, adipose

Content: genes co-expressed with the factor in samples of this tissue

Co-expressed genes (300):
LTN1, ATP11B, ATP7A, TRAPPC8, UBE3A, ZNF252P, CAMSAP2, MED23, PHF6, WDR35, SBNO1, ARFGEF2, LMBR1, WASHC4, DNAJB14, USP15, CSNK1G3, VIRMA, MIB1, R3HCC1L, VTI1A, RIF1, KLHL28, ZNF28, CEP295,
PDS5B, ZBTB41, TRIP12, UBA6, SOCS4, ZNF507, EDEM3, YES1, VPS54, PTAR1, SLC30A1, FAM199X, DMXL1, SKIC3, PLCL2, PRPF40A, USP45, ZBED6, USP9X, NCKAP1, TOGARAM1, CAPN7, ZNF148, DIPK2A, ACAP2,
LMBRD2, PIK3C2A, SMC5, USP38, RBAK, TASOR, TRPC1, GAPVD1, CDC73, EXOC8, ZNF551, ACTR8, ZNF644, SKIL, ZBTB11, CLOCK, TAF2, ZDBF2, PHF20L1, XPO4, ZNF234, N4BP2, NAA15, ZNF14, ZNF800,
TRIP11, ARHGAP5, SAMD8, BRWD1, RC3H2, RB1CC1, ITCH, RLIM, TRIM23, USP34, UBR5, NBAS, FEM1C, INTS2, HECTD1, FER, ZZZ3, HCFC2, PDS5A, PCNX1, HLTF, ZNF432, STRN3, ZNF451, CCNT1,
SECISBP2L, ZNF484, PARP11, RAB3GAP2, BLTP3B, MAP3K2, APPBP2, VPS13A, MKLN1, HNRNPLL, UBR3, PIK3CA, KIAA1586, SLC35D4, SOS2, ZNF721, DNAJC24, STK17B, DCP2, UBR1, LEMD3, REST, ZBTB24, HERC4, ARHGAP18,
MED13, FANCM, ERCC6L2, DIS3, AHI1, TRPM7, FNDC3A, DDHD1, VPS41, FBXO28, ZMYM1, ANKIB1, TTC21B, ANKRD42, ANKRD44, SMCHD1, PIK3R4, VCPIP1, SMARCAD1, AP4E1, ATL3, RINT1, UIMC1, LIN54, DENND1B,
STK3, SRFBP1, CUL5, ATL2, NAA35, FAM13B, SCAF11, NEU3, NPAT, USP47, DDX6, TBL1XR1, RANBP2, ZNF776, TERF1, SPAST, PIKFYVE, POLK, EXOC2, AGGF1, ATP11C, SLF1, DENND4C, FNIP1, NAA25,
LRRC58, ZFYVE16, DYNC2H1, PRKD3, ADAM17, ARHGAP12, SETX, CHM, JMY, ATE1, CPD, UHMK1, CEP350, ARL5A, ANKRD13C, ZNF292, VPS50, KDM5A, SRPK2, ZNF81, NUFIP2, ZNF845, UBE4A, EEA1, AKAP10,
CNTRL, XRN1, STYX, NAA30, XIAP, OTULIN, TRAPPC11, PTBP3, TPP2, SUDS3, AVL9, ZNF770, TMEM106B, SLC33A1, CUL3, SLC26A2, PHTF2, SMARCA5, ATG2B, SYDE2, IBTK, RAPGEF6, COPS2, CAND1, DCAF17,
RLF, ATAD2B, SUPT16HP1, PLEKHA8, GFPT1, LRP6, RSBN1, AFF4, FKTN, FRS2, LARP1B, MPHOSPH9, TRAF6, CREBRF, TBC1D31, G3BP1, BRAF, PHLPP2, UTP23, TMED8, ARL5B, DNAJC13, SPG11, APPL1, TMEM161B,
RBMS3, MACO1, TMC2, ZNF354C, CDC40, RFX7, BCLAF1, KIDINS220, RORA, CDC27, ZNF17, EXOC5, ARFGEF1, ANKRD28, RBMXL1, PHACTR2, ZNF626, DDI2, DPY19L4, SNX14, RELCH, BLOC1S5, MIER3, NOC3L, CGAS,
HAUS6, ZNF813, FBXO30, FBXO38, PCNX4, USP25, PPP6R3, ATRX, ZC3H12C, TGS1, ZNF260, AGPS, ZNF841, BDP1, ZNF708, ATM, ZNF12, DIP2B, ZFR, BRWD3, ARB2A, ZNF391, SLC35A5, STAM2, TMEM33
